Organism: Homo sapiens
Source: Enrichr library Reactome 2022
Set type: genes taking part in a curated pathway
Resource: https://reactome.org/download-data

Genes (19):
- ALK (ALK receptor tyrosine kinase)
- BCL2A1 (BCL2 related protein A1)
- CEBPB (CCAAT enhancer binding protein beta)
- CLTC (clathrin heavy chain)
- CUL1 (cullin 1)
- EML4 (EMAP like 4)
- FN1 (fibronectin 1)
- KIF5B (kinesin family member 5B)
- MAPK1 (mitogen-activated protein kinase 1)
- MAPK3 (mitogen-activated protein kinase 3)
- MECP2 (methyl-CpG binding protein 2)
- NPM1 (nucleophosmin 1)
- RBX1 (ring-box 1)
- RNASEH2A (ribonuclease H2 subunit A)
- RPS6 (ribosomal protein S6)
- SKP1 (S-phase kinase associated protein 1)
- STAT3 (signal transducer and activator of transcription 3)
- STAT5A (signal transducer and activator of transcription 5A)
- ZC3HC1 (zinc finger C3HC-type containing 1)

Set: Nuclear Events Stimulated By ALK Signaling In Cancer R-HSA-9725371
